Organism: Homo sapiens
Source: Harmonizome dataset HMDB Metabolites of Enzymes
Set type: metabolite
Association: protein-metabolite associations by manual literature curation
Measurement: association by literature curation

Genes (108):
AGK, AKAP13, ARAF, ARHGAP29, ARHGAP45, ARHGEF2, ARHGEF28, AWAT1, AWAT2, BRAF, CDC42BPA, CDC42BPB, CDC42BPG, CDIPT, CDS1, CDS2, CEL, CHPT1, CIT, DAGLA, DAGLB, DEF8, DGAT1, DGAT2, DGAT2L6,
DGKA, DGKB, DGKD, DGKE, DGKG, DGKH, DGKI, DGKK, DGKQ, GAL3ST1, GMIP, KSR1, KSR2, LIPC, LIPE, LIPF, LIPG, LPL, MOGAT1, MOGAT2, MOGAT3, MYO9B, PCYT1A, PGS1, PITPNM1,
PLCB1, PLCB2, PLCB3, PLCB4, PLCD1, PLCD3, PLCD4, PLCE1, PLCG1, PLCG2, PLCH1, PLCH2, PLCZ1, PLEKHM1, PLEKHM3, PLPP1, PLPP2, PLPP3, PNLIP, PNLIPRP1, PNLIPRP2, PNLIPRP3, PNPLA2, PNPLA3, PNPLA4,
PRKCA, PRKCB, PRKCD, PRKCE, PRKCG, PRKCH, PRKCI, PRKCQ, PRKCZ, PRKD1, PRKD2, PRKD3, RAF1, RAPGEF2, RASGRP1, RASGRP2, RASGRP4, RASSF1, ROCK1, ROCK2, SGMS1, SGMS2, SLC27A1, STAC3, TNS2,
TRPC3, TRPC6, TRPC7, UNC13A, UNC13B, UNC13C, VAV2, VAV3

Gene set: DG(20:1n9/0:0/18:3n6)
Link: http://www.hmdb.ca/metabolites/HMDB56221
